IL23R (Homo sapiens): relations recorded in curated interaction databases

IL23R interacts with ACTB (BioGRID) [PMID 33961781]; ACTC1 (BioGRID) [PMID 33961781]; C1D (IntAct/BioGRID) [PMID 25416956]; IL12B (IntAct) [PMID 12023369]; IL12RB1 (IntAct/BioGRID/HPRD) [PMID 12023369]; IL23A (IntAct/BioGRID/HPRD) [PMID 12023369]; JAK2 (HPRD) [PMID 12023369]; KIF14 (BioGRID) [PMID 31586073]; PDF (BioGRID) [PMID 33961781]; PRKCA (BioGRID) [PMID 33961781]; PRKN (BioGRID) [PMID 35256949]; STAT3 (HPRD) [PMID 12023369]; TMEM276 (BioGRID) [PMID 33961781]; ZFTRAF1 (BioGRID) [PMID 33961781].